# Srebf2

Organism: Mus musculus
Source: miEAA, miRTarBase mature

microRNAs (2):
mmu-miR-124-3p, mmu-miR-19b-3p
